Set: Dravet syndrome
Species: Homo sapiens
Database: Enrichr library Rare Diseases GeneRIF Gene Lists
Set type: genes associated with a disease
Resource: https://www.ncbi.nlm.nih.gov/gene/about-generif

Genes (154):
ABAT ACMSD ADRA2B AGL AR ARF6 ARX ASAH1 ATN1 ATP6V0C ATXN1 ATXN2 ATXN3 ATXN8OS BRD2 CA8 CACNA1A CACNA1G CACNA1H CACNB4 CARS2 CASR CDKL5 CHD2 CHRM3
CHRNA4 CHRNA7 CILK1 CLN6 CLN8 CLOCK CNTN2 COL6A2 COQ5 CPA6 CPLX1 CSMD3 CSNK2B CSTB CTNND2 CTSB CTSS CYP2C19 DCP1A DCX DDB2 DIRAS1 DOCK7 DVL2 EEF1A2
EFHC1 EFHC2 EPM2A EPM2AIP1 F2 FOLR1 GABRA1 GABRB3 GABRD GABRG2 GBA1 GBA2 GJD2 GLUD1 GOSR2 GPHN GPR37L1 GRM4 GSTA1 GSTM1 GSTP1 GSTT1 HAX1 HCN1 HIPK2
HSPB1 INPP4A KCNA1 KCNA2 KCNC1 KCNJ10 KCNMB3 KCNQ2 KCNQ3 KCTD7 KDM6A KIF5A LMNB2 ME2 MECP2 MEF2C MMP1 MRI1 MT-CO2 MT-ND6 MT-TK MT-TL1 MT-TW MVP NADK2
NEXMIF NFU1 NHLRC1 NNAT OPTN OS9 PAQR8 PCDH19 PER2 PHYKPL PLA2G6 PNPO POLG PPP1R3C PPP1R3D PRICKLE1 PRKAB1 PRKAB2 PRKCD PRRT2 PYGB RORB SCARB2 SCN1A SCN1B
SCN2A SCN3A SCN8A SCN9A SERPINE1 SERPINI1 SGCE SIK1 SLC2A1 SLC6A1 SLC6A4 SMARCA2 SNCA SNX27 STUB1 STXBP1 SYNGAP1 TAP1 TBC1D24 TBP TOP3B TP53 TRIM32 TRMU TRPM2
TXN UBD VRK2 ZEB2
